# cellular response to stress (GO:0033554)

Organism: Homo sapiens
Source: miEAA, GO Annotations indirect mature

microRNAs (263):
hsa-let-7a-5p, hsa-miR-1-3p, hsa-miR-100-5p, hsa-miR-101-3p, hsa-miR-103a-3p, hsa-miR-107, hsa-miR-10a-5p, hsa-miR-122-5p, hsa-miR-1224-3p, hsa-miR-1225-3p, hsa-miR-1225-5p, hsa-miR-1227-3p, hsa-miR-1229-3p, hsa-miR-1229-5p, hsa-miR-1236-3p, hsa-miR-124-3p, hsa-miR-1250-3p, hsa-miR-1257, hsa-miR-125b-5p, hsa-miR-1260a, hsa-miR-1260b, hsa-miR-1261, hsa-miR-1264, hsa-miR-1273h-3p, hsa-miR-1290,
hsa-miR-1295b-5p, hsa-miR-1303, hsa-miR-1304-3p, hsa-miR-130b-5p, hsa-miR-135a-3p, hsa-miR-136-3p, hsa-miR-138-5p, hsa-miR-139-5p, hsa-miR-143-3p, hsa-miR-145-5p, hsa-miR-146a-5p, hsa-miR-146b-3p, hsa-miR-146b-5p, hsa-miR-1470, hsa-miR-150-5p, hsa-miR-153-3p, hsa-miR-155-5p, hsa-miR-15a-5p, hsa-miR-15b-5p, hsa-miR-16-5p, hsa-miR-181a-5p, hsa-miR-186-5p, hsa-miR-188-5p, hsa-miR-18a-3p, hsa-miR-1912-3p,
hsa-miR-193b-3p, hsa-miR-195-5p, hsa-miR-199a-5p, hsa-miR-19a-3p, hsa-miR-202-5p, hsa-miR-205-5p, hsa-miR-2054, hsa-miR-208a-5p, hsa-miR-208b-5p, hsa-miR-20a-5p, hsa-miR-21-5p, hsa-miR-2116-3p, hsa-miR-215-3p, hsa-miR-218-5p, hsa-miR-222-3p, hsa-miR-23b-3p, hsa-miR-2467-3p, hsa-miR-25-3p, hsa-miR-26a-5p, hsa-miR-26b-5p, hsa-miR-29a-3p, hsa-miR-29b-3p, hsa-miR-29c-3p, hsa-miR-300, hsa-miR-301a-3p,
hsa-miR-302b-5p, hsa-miR-302d-5p, hsa-miR-3064-3p, hsa-miR-3065-3p, hsa-miR-30e-5p, hsa-miR-3121-3p, hsa-miR-3121-5p, hsa-miR-3125, hsa-miR-3130-5p, hsa-miR-3134, hsa-miR-3135b, hsa-miR-3154, hsa-miR-3160-3p, hsa-miR-3161, hsa-miR-3162-3p, hsa-miR-3163, hsa-miR-3167, hsa-miR-3173-5p, hsa-miR-32-5p, hsa-miR-320a-3p, hsa-miR-324-5p, hsa-miR-329-5p, hsa-miR-331-5p, hsa-miR-337-3p, hsa-miR-339-3p,
hsa-miR-339-5p, hsa-miR-34a-5p, hsa-miR-34c-3p, hsa-miR-3611, hsa-miR-3619-5p, hsa-miR-362-5p, hsa-miR-363-3p, hsa-miR-3650, hsa-miR-3652, hsa-miR-365a-3p, hsa-miR-365b-3p, hsa-miR-3664-5p, hsa-miR-367-3p, hsa-miR-3678-3p, hsa-miR-3680-3p, hsa-miR-3686, hsa-miR-3688-3p, hsa-miR-3689d, hsa-miR-371b-3p, hsa-miR-373-3p, hsa-miR-374a-5p, hsa-miR-374b-5p, hsa-miR-375-3p, hsa-miR-378j, hsa-miR-380-3p,
hsa-miR-381-3p, hsa-miR-382-3p, hsa-miR-383-5p, hsa-miR-3916, hsa-miR-3919, hsa-miR-3927-5p, hsa-miR-423-5p, hsa-miR-424-5p, hsa-miR-425-5p, hsa-miR-4261, hsa-miR-4286, hsa-miR-4289, hsa-miR-4292, hsa-miR-4300, hsa-miR-4308, hsa-miR-4326, hsa-miR-4430, hsa-miR-4433a-5p, hsa-miR-4436a, hsa-miR-4446-5p, hsa-miR-4482-5p, hsa-miR-450b-5p, hsa-miR-4517, hsa-miR-4524a-3p, hsa-miR-4524a-5p,
hsa-miR-4524b-3p, hsa-miR-4524b-5p, hsa-miR-4534, hsa-miR-4540, hsa-miR-455-5p, hsa-miR-4639-3p, hsa-miR-4667-3p, hsa-miR-4678, hsa-miR-4695-3p, hsa-miR-4698, hsa-miR-4709-5p, hsa-miR-4711-3p, hsa-miR-4713-5p, hsa-miR-4716-5p, hsa-miR-4729, hsa-miR-4742-3p, hsa-miR-4746-3p, hsa-miR-4753-3p, hsa-miR-4775, hsa-miR-4778-5p, hsa-miR-4797-5p, hsa-miR-4802-3p, hsa-miR-484, hsa-miR-497-5p, hsa-miR-5000-3p,
hsa-miR-500a-5p, hsa-miR-500b-3p, hsa-miR-500b-5p, hsa-miR-501-5p, hsa-miR-503-3p, hsa-miR-503-5p, hsa-miR-504-3p, hsa-miR-507, hsa-miR-508-3p, hsa-miR-510-5p, hsa-miR-511-5p, hsa-miR-518a-5p, hsa-miR-5191, hsa-miR-520d-5p, hsa-miR-524-5p, hsa-miR-527, hsa-miR-532-3p, hsa-miR-548at-5p, hsa-miR-548aw, hsa-miR-548az-5p, hsa-miR-548c-3p, hsa-miR-548n, hsa-miR-548t-5p, hsa-miR-557, hsa-miR-5584-5p,
hsa-miR-5588-3p, hsa-miR-5591-5p, hsa-miR-582-5p, hsa-miR-590-3p, hsa-miR-591, hsa-miR-593-3p, hsa-miR-599, hsa-miR-607, hsa-miR-6077, hsa-miR-615-3p, hsa-miR-642a-3p, hsa-miR-642b-3p, hsa-miR-642b-5p, hsa-miR-646, hsa-miR-6509-5p, hsa-miR-6512-3p, hsa-miR-6516-5p, hsa-miR-656-3p, hsa-miR-6720-5p, hsa-miR-6726-5p, hsa-miR-6750-5p, hsa-miR-6770-5p, hsa-miR-6773-3p, hsa-miR-6787-3p, hsa-miR-6791-5p,
hsa-miR-6794-3p, hsa-miR-6799-3p, hsa-miR-6817-3p, hsa-miR-6822-5p, hsa-miR-6830-3p, hsa-miR-6838-3p, hsa-miR-6838-5p, hsa-miR-6839-5p, hsa-miR-6849-3p, hsa-miR-6859-5p, hsa-miR-6866-3p, hsa-miR-6866-5p, hsa-miR-6873-3p, hsa-miR-6879-3p, hsa-miR-6883-3p, hsa-miR-6887-3p, hsa-miR-6895-3p, hsa-miR-7-5p, hsa-miR-7110-3p, hsa-miR-7515, hsa-miR-767-5p, hsa-miR-769-3p, hsa-miR-769-5p, hsa-miR-7976, hsa-miR-7977,
hsa-miR-8063, hsa-miR-8082, hsa-miR-874-3p, hsa-miR-876-5p, hsa-miR-877-5p, hsa-miR-9-3p, hsa-miR-9-5p, hsa-miR-920, hsa-miR-92a-3p, hsa-miR-92b-3p, hsa-miR-95-5p, hsa-miR-96-5p, hsa-miR-98-5p
